# eclampsia

Organism: Danio rerio
Source: Alliance of Genome Resources disease annotations
Evidence codes: IEA electronic annotation

A pre-eclampsia characterized by the presence of seizures.

Associated genes (1):
- il6 (interleukin 6 (interferon, beta 2)): implicated via orthology, IEA based on Il6 (Rno)

Identifier: DOID:13593
Synonyms: eclampsia in puerperium; eclampsias; postpartum eclampsia
Parent terms: is a pre-eclampsia
